Gene set: Histiocytosis Non-Langerhans-Cell
Species: Homo sapiens
Database: Enrichr library Rare Diseases AutoRIF ARCHS4 Predictions
Set type: genes associated with a disease
Resource: https://amp.pharm.mssm.edu/geneshot/

Genes (200):
ABCD1, ACSL1, ADA2, ADCY7, ADORA2A, ADPRH, AMPD3, ANXA11, AOAH, AP5B1, APOBR, ARAP1, ARHGAP30, ARHGAP31, ARHGEF11, ARHGEF2, ARPC1B, ARRB2, BCL3, C1QA, C1QC, C3AR1, C5AR1, CAPZB, CCR1,
CCR5, CD274, CD4, CD40, CD53, CD68, CEBPB, CH507-9B2.1, CHMP4B, CHST11, CMKLR1, CREG1, CSF1R, CSK, CTSB, CTSH, CTSS, CTSZ, CYBA, CYTH1, CYTH4, DHX58, DNM2, DOCK2, EFHD2,
EHBP1L1, EHD1, ELF4, ELL, EMILIN2, FBRS, FCGRT, FERMT3, FMNL1, FTL, FURIN, GAK, GBP2, GMIP, GNAI2, GPR84, GPSM3, GRAMD1A, GRK2, GRN, HCK, HCLS1, HELZ2, HLA-A, HLA-B,
HLA-DRB1, HLA-E, ICAM1, IFI30, IFNGR2, IL10RA, IL4R, IRF5, ISY1-RAB43, ITGAX, KLF13, LACTB, LAMP1, LAPTM5, LCP1, LCP2, LGALS9, LILRB1, LILRB2, LILRB3, LILRB4, LITAF, LSP1, LYN, MAN2B1,
MAP2K3, MAPKAPK2, METRNL, MGAT1, MMP19, MOB3C, MSC, MYO1G, MYO9B, NCF1C, NCF2, NCKAP1L, NFKB1, NFKB2, NFKBIE, NINJ1, NOD2, NPL, NUCB1, OASL, OGFR, OSCAR, PARP10, PARP12, PFKFB3,
PIK3AP1, PIK3R5, PILRA, PIM3, PLAUR, PLEKHM2, PLEKHO1, PLEKHO2, PPM1M, PPP1R18, PRKCD, PSAP, PTPN1, PTPN6, RAB35, RAB7B, RAPGEF1, RASSF5, RELB, RHOG, RIN3, RNF19B, RPS6KA1, SBNO2, SEPTIN9,
SH3BP1, SIGLEC1, SIGLEC9, SIRPA, SLAMF1, SLAMF7, SLC15A3, SLC2A6, SLC43A2, SOCS1, SPHK1, SPI1, SQOR, STAT5A, STAT6, STK40, STX11, STXBP2, SUN2, TAP1, TBC1D2B, TCIRG1, TFEB, TGFB1, THEMIS2,
TICAM1, TLN1, TLR2, TMBIM1, TMEM127, TNFAIP2, TNFAIP8, TNFRSF14, TNFRSF1B, TNIP1, TOM1, TRAF1, TRIM25, TRIP10, TYMP, TYROBP, UNC93B1, USF2, VASP, VAV1, WAS, WDR81, WIPF1, ZC3H12A, ZNF710
